deoxyribonucleoside triphosphate biosynthetic process
Saccharomyces cerevisiae S288C, Gene Ontology annotations

The chemical reactions and pathways resulting in the formation of a deoxyribonucleoside triphosphate, a compound consisting of a nucleobase linked to a deoxyribose sugar esterified with triphosphate on the sugar.

Identifier: GO:0009202
Synonyms: deoxyribonucleoside triphosphate anabolism; deoxyribonucleoside triphosphate biosynthesis; deoxyribonucleoside triphosphate formation; deoxyribonucleoside triphosphate synthesis
Parent terms: is a deoxyribonucleoside triphosphate metabolic process; is a 2'-deoxyribonucleotide biosynthetic process
Child terms with annotated genes: dTTP biosynthetic process (2)
Aspect: biological process
Evidence codes: IEA electronic annotation; IMP mutant phenotype

Genes annotated directly (1):
- RAD53 (serine/threonine/tyrosine protein kinase RAD53): involved in, IMP PMID:17188244; IEA

Further genes annotated to more specific terms (2):
- CDC21 (thymidylate synthase)
- CDC8 (bifunctional thymidylate/uridylate kinase)
